endometrium inflammation
Mus musculus, Mouse Genome Informatics, Mammalian Phenotype annotations of single-gene genotypes

local accumulation of fluid, plasma proteins, and leukocytes in the endometrium

Identifier: MP:0009360
Synonyms: endometrial inflammation; endometritis
Parent terms: is a uterus inflammation

Genes whose perturbation gives this phenotype (1):
- Epha1 (Eph receptor A1): Epha1<tm1Sld>/Epha1<tm1Sld> PMID:18802966
